microRNA: mmu-miR-6952-5p
Species: Mus musculus
Database: DIANA-TarBase v9

Targets supported by HITS-CLIP (3):
- Arih1 (ariadne RBR E3 ubiquitin protein ligase 1)
- Phlda3 (pleckstrin homology like domain, family A, member 3)
- Tab2 (TGF-beta activated kinase 1/MAP3K7 binding protein 2)
